microRNA set: NEIL3
Species: Homo sapiens
Database: miEAA, NPInter mature

microRNAs (16):
hsa-miR-500a-3p hsa-miR-539-5p hsa-miR-501-3p hsa-miR-610 hsa-miR-26b-3p hsa-miR-935 hsa-miR-141-3p hsa-miR-200a-3p hsa-miR-629-3p hsa-miR-599 hsa-miR-592 hsa-miR-2355-5p hsa-miR-4289 hsa-miR-630 hsa-miR-200b-3p hsa-miR-1324
